Organism: Saccharomyces cerevisiae S288C
Source: Gene Ontology annotations
Aspect: cellular component
Evidence codes: IBA biological aspect of ancestor; IDA direct assay; IEA electronic annotation; IPI physical interaction

Genes annotated directly (2):
- MTF1 (RNA polymerase specificity factor): part of, IDA PMID:7929382; IPI PMID:7929382; IBA
- RPO41: part of, IDA PMID:7929382; IPI PMID:7929382; IBA; IEA

GO term: mitochondrial DNA-directed RNA polymerase complex
A DNA-directed RNA polymerase complex located in the mitochondrion. Mitochondrial RNA polymerase is composed of two subunits, a catalytic core, which resembles the enzymes from bacteriophage T7 and T3, and a specificity factor required for promoter recognition, which is similar to members of the eubacterial sigma factor family. In S. cerevisiae, these are encoded by the nuclear genes RPO41 and MTF1 and the specificity factor, required for promoter recognition and initiation, is not present in the elongating form.
Identifier: GO:0034245
Synonyms: mitochondrial RNA polymerase holoenzyme complex
Parent terms: is a DNA-directed RNA polymerase complex; is a mitochondrial protein-containing complex
